Organism: Drosophila melanogaster
Source: Alliance of Genome Resources disease annotations
Evidence codes: IEA electronic annotation

Associated genes (1):
- p (pink): implicated via orthology, IEA based on HPS5 (Hsa), Hps5 (Mmu)

Disease: Hermansky-Pudlak syndrome 5
A Hermansky-Pudlak syndrome that has material basis in homozygous mutation in the HPS5 gene on chromosome 11p14.
Identifier: DOID:0060543
Synonyms: HPS5; HPS5-RELATED CONDITION; HPS5-RELATED DISORDERS
Parent terms: is a Hermansky-Pudlak syndrome
